Organism: Homo sapiens
Source: ChEA3 tissue library, liver
Content: genes co-expressed with the factor in samples of this tissue

Co-expressed genes (300):
BROX, CCR4, SENP5, CRB1, KAT7, CDKAL1, SLITRK2, NABP1, ZNF285, DPP6, SIX3, TNIP3, IL5RA, RBM18, RP11-113I24.1, RP11-354K4.1, ZNF280B, BCL10, MOB1A, EIF4E, ITGB3BP, CCNDBP1, SPATA17, TDRD12, GABBR2,
RAB12, SCRG1, ME2, CNR2, CD47, ZDHHC2, LRP12, MBNL1, SAG, TRIM13, ZNF333, CEP57L1, AICDA, MYO3B, ZNF578, SHOC2, XKR6, AC000367.1, SHOX, SCLT1, RP11-154D6.2, RIT1, HDAC9, KCNMB1, AC006509.7,
CEP44, GDPGP1, ZNF426, PDGFA, GDAP2, UIMC1, KLLN, TNFSF13B, SLC26A4, GJD2, NEDD1, UBTFL11, TRDMT1, SBNO1, CPEB1, CCDC18, LYPD4, MTPN, MLLT3, TNFAIP8, ZNF527, H4C8, POC1B, RNF6, QTMAN,
ZNF100, CHST5, SRGAP2B, RO60, SNAP23, ING3, ANKS1B, FAM76A, GNL3L, SLC60A2P1, DIMT1, SSX2IP, MARCKSL1P2, PAN3, PPP1R12A, STAG2, RSRC1, LANCL3, RBX1, DCK, SEPTIN7, PTGES3L, DCD, MTURN, DCLRE1C,
SKAP2, STXBP3, PAFAH1B2, ELAVL3, TNFRSF13C, KCTD20, PRKAR2B, CDC42SE2, PHTF2, FANCD2, H2BC12L, ZBTB34, KIF2A, CEP135, HMGB1, RP11-473P24.2, C10orf67, ZC3HAV1L, LINC00933, RBFOX3, LMO3, BCDIN3D, CDYL, AC093616.4, GPATCH2,
STON2, JAK2, MEIOC, XPNPEP1, VTI1A, H3-5, RPA1, SPECC1, NEGR1, G2E3, ARL6IP5, KIAA1586, FKBP9P1, TBPL1, PPIAL4G, RPL4P6, TTC33, ARHGAP18, RP11-484L7.1, BARD1, PDCD10, CEP41, PCNP, STK17B, SPMIP8,
RP11-628J14.1, NEK1, VCL, RP11-179A10.2, CEP20, JAM3, KHDC1, STAU2, CENPK, PIP4K2A, HACD4, HNRNPA1P54, UBXN2A, DNAL1, RHD, GPALPP1, TMOD3, ORAI2, MTHFD2P1, NPFFR1, SH3BGRL, CAPZA2, AC073055.2, RNF168, PRTFDC1,
TEX9, GNPDA2, ADAM29, ZNF284, GFI1B, MTMR2, STRIP2, SLC8A3, RP11-350G24.2, SENP2, RPAP3, ARL6IP6, USP33, TLK1, BNIP2, CDKL1, ST8SIA1, OSTF1, PTGIR, KIAA1210, BANK1, GPR18, PIK3CG, BNIP3L, FBXO48,
ZNF365, RAP2B, MYOG, APOBEC3C, ZNF268, DNM3, KB-1980E6.2, ZDHHC15, CAPZA1, YPEL5, CEP152, PRR29, ABI1, SAMD13, TRAPPC2, ZNF121, PGBD4, CD3G, ELF1, MS4A2, TMEM50A, TPH1, LIMS1, MAP4K5, RP5-928E24.4,
CFAP107, SVIP, PPP6C, H3C10, SLA2, ARHGAP11B, LCA5, DNTTIP2, SLFN14, SNW1, RNF24, ACTR3B, PTGS1, STMP1, TADA2A, CTD-2062F14.2, PRKCQ, GRAP2, RNASEH2B, TM6SF1, INKA2, ZNF876P, SH3TC2, PLCE1, SSBP2,
PPP1CB, UBE2W, AGTPBP1, FGFR1OP2, NAP1L1, CATSPER1, SLU7, EYA1, DMC1, ITM2A, POLR2M, PDCL, MSX1, PPM1N, SLMAP, CPSF2, TRIM59, NEXN, PIP4P2, PIAS2, TMEM71, OPRD1, CELF2, RP11-111M22.2, EFR3B,
PARPBP, SLF1, PLAG1, RAD51C, INKA1, SCFD2, MEIS1, WDR44, PRKCB, ACER3, TMSB15B, ZNF688, RPL23AP37, METTL9, LAT, SUSD1, H2BC21, ATL1, RFX3, SAXO6, PRELID3A, CEP128, PCDHB1, ARMC8, GPR85

Transcription factor: DR1 (down-regulator of transcription 1)
